Gene set: mortality/aging (part 1 of 2)
Species: Mus musculus (genes given as human orthologs)
Database: Harmonizome dataset MPO Gene-Phenotype Associations
Link: http://www.informatics.jax.org/searches/Phat.cgi?id=MP:0010768
Set type: phenotype
Association: gene-phenotype associations from phenotyping studies of knockout mice
Measurement: association by various assays depending on phenotype

Genes (3648):
A1CF, A2M, A4GALT, AATF, ABCA1, ABCA12, ABCA2, ABCA3, ABCA5, ABCB1, ABCB10, ABCB6, ABCB7, ABCC1, ABCC10, ABCC4, ABCC9, ABCE1, ABCG5, ABHD5, ABI1, ABL1, ACACA, ACADL, ACADM,
ACADVL, ACAN, ACD, ACE, ACE2, ACHE, ACKR3, ACLY, ACO1, ACSL4, ACSS1, ACTA1, ACTB, ACTC1, ACTG1, ACTL6A, ACTL6B, ACTN4, ACTR3, ACVR1, ACVR1B, ACVR2A, ACVR2B, ACVRL1, ADA,
ADAM10, ADAM12, ADAM17, ADAM19, ADAM22, ADAM23, ADAMTS1, ADAMTS13, ADAMTS9, ADAR, ADARB1, ADCY3, ADCY7, ADCYAP1, ADCYAP1R1, ADD1, ADGRA2, ADGRB1, ADGRE5, ADGRF5, ADGRG6, ADGRL2, ADGRV1, ADH1C, ADH5,
ADH7, ADIPOQ, ADK, ADM, ADNP, ADORA2B, ADRA2B, ADRB1, ADRM1, AEBP1, AEBP2, AFDN, AFF1, AFF2, AFF4, AFG3L2, AGA, AGO2, AGPAT2, AGPAT3, AGPS, AGR2, AGRN, AGRP, AGT,
AGTR2, AHCTF1, AHI1, AHR, AICDA, AIFM1, AIM2, AIMP2, AIP, AIRE, AK7, AKAP10, AKAP12, AKAP13, AKAP6, AKIRIN2, AKT1, ALAS1, ALAS2, ALDH18A1, ALDH1A2, ALDH1A3, ALDH5A1, ALG13, ALG5,
ALKBH1, ALKBH4, ALOX12B, ALOX15, ALOXE3, ALPG, ALPL, ALS2, ALX1, ALX3, ALX4, AMACR, AMBRA1, AMD1, AMER1, AMHR2, AMN, AMOT, AMPH, AMT, ANAPC2, ANGPT1, ANGPT2, ANGPTL4, ANGPTL6,
ANK1, ANK2, ANK3, ANKH, ANKRD11, ANKRD17, ANO1, ANO6, ANP32B, ANTXR2, ANXA1, ANXA7, AP1G1, AP1M1, AP2M1, AP3B1, AP3D1, APAF1, APBA3, APC, APCS, APEX1, APH1A, APLNR, APLP2,
APOB, APOD, APOE, APOH, APP, APRT, AQP1, AQP11, AQP2, AQP3, AQP4, AQP5, AR, ARAF, ARAP3, ARC, ARF4, ARF6, ARFGEF2, ARFRP1, ARG1, ARHGAP1, ARHGAP18, ARHGAP35, ARHGAP5,
ARHGDIA, ARHGEF12, ARHGEF18, ARID1A, ARID2, ARID3A, ARID3B, ARID4A, ARID4B, ARID5B, ARIH2, ARL13B, ARL3, ARMH3, ARNT, ARNT2, ARPC2, ARPC3, ARPC4, ARRDC3, ARX, ASAH1, ASCL1, ASCL2, ASF1A,
ASGR1, ASGR2, ASH1L, ASH2L, ASIP, ASL, ASPA, ASPH, ASS1, ASXL1, ASXL2, ATAD1, ATAD3A, ATAD5, ATCAY, ATE1, ATF2, ATF4, ATF5, ATF6, ATG16L1, ATG4B, ATG5, ATG7, ATG9A,
ATM, ATMIN, ATN1, ATOH1, ATOH8, ATOX1, ATP11A, ATP1A1, ATP1A2, ATP1A3, ATP1B2, ATP2A1, ATP2A2, ATP2B1, ATP2C1, ATP5F1A, ATP6AP1, ATP6V0A4, ATP6V0C, ATP7A, ATP7B, ATP8A2, ATPAF2, ATR, ATRN,
ATRX, ATXN1, ATXN1L, ATXN2, ATXN7, AURKA, AURKB, AVIL, AVP, AVPR2, AXIN1, AXIN2, AZIN1, B2M, B3GALNT1, B3GNT5, B3GNT6, B4GALT1, B4GALT5, B9D1, B9D2, BACE1, BAD, BAG1, BAG3,
BAG6, BAHCC1, BAIAP2, BAP1, BARD1, BARHL2, BARX1, BASP1, BATF2, BAZ1B, BBIP1, BBS1, BBS4, BCAR1, BCAT2, BCHE, BCKDK, BCL10, BCL11A, BCL11B, BCL2, BCL2A1, BCL2L1, BCL2L11, BCL3,
BCL6, BCLAF1, BCOR, BCS1L, BDKRB2, BDNF, BECN1, BHD, BHLHA15, BICC1, BICRAL, BID, BIN1, BIRC5, BIRC6, BLM, BLMH, BLOC1S6, BMAL1, BMP1, BMP10, BMP2, BMP4, BMP5, BMP7,
BMP8B, BMPER, BMPR1A, BMPR2, BNC2, BPNT1, BPNT2, BPTF, BRAF, BRAP, BRCA1, BRCA2, BRD1, BRD2, BRD4, BRD7, BRD8, BRK1, BRPF3, BSCL2, BSG, BSN, BSND, BTF3, BTK,
BUB1, BUB1B, BUB3, BYSL, C19orf67, C1GALT1, C1GALT1C1, C1QA, C1QBP, C2CD3, C3, C3AR1, C4A, C5AR1, C5AR2, CA12, CA4, CABIN1, CACNA1A, CACNA1B, CACNA1C, CACNA1S, CACNA2D2, CACNB1, CACNB2,
CACNB4, CADPS, CALCR, CALCRL, CALD1, CALR, CAMK2A, CAMK2D, CAMK4, CAMLG, CAMP, CANX, CAPN2, CAPN5, CAPN7, CAPNS1, CAPRIN1, CAPZB, CARD10, CARM1, CASK, CASP12, CASP3, CASP4, CASP8,
CASP8AP2, CASP9, CASR, CAT, CAV1, CAVIN1, CAVIN3, CBFA2T2, CBFB, CBL, CBLIF, CBS, CBX1, CBX2, CBX3, CBX4, CBX5, CBY1, CC2D1A, CC2D2A, CCBE1, CCDC134, CCDC137, CCDC174, CCDC40,
CCDC47, CCDC7, CCDC86, CCDC88A, CCL13, CCM2, CCM2L, CCN1, CCN2, CCN3, CCNA2, CCNB1, CCNB2, CCND1, CCNF, CCNG1, CCNK, CCNT2, CCR1, CCR10, CCR2, CCT3, CD14, CD151, CD19,
CD1D, CD200R1, CD22, CD226, CD247, CD274, CD2AP, CD300A, CD36, CD3E, CD44, CD47, CD59, CDAN1, CDC14B, CDC20, CDC25A, CDC42, CDC45, CDC50A, CDC6, CDC7, CDC73, CDCA8, CDH1,
CDH2, CDH5, CDK1, CDK11A, CDK2, CDK2AP1, CDK4, CDK5, CDK5R1, CDK5RAP2, CDK7, CDK8, CDKN1A, CDKN1B, CDKN1C, CDKN2A, CDKN2B, CDKN2C, CDO1, CDON, CDS2, CDSN, CDX2, CEACAM1, CEBPA,
CEBPB, CEBPE, CEBPG, CECR2, CELF1, CELF4, CELSR1, CELSR3, CENPA, CENPB, CENPC, CENPE, CENPU, CEP41, CERK, CERS1, CERS3, CERT1, CFC1, CFH, CFL1, CFL2, CFLAR, CFP, CFTR,
CGAS, CHAF1A, CHAT, CHCHD3, CHD2, CHD7, CHD8, CHEK1, CHEK2, CHFR, CHGA, CHKA, CHM, CHMP4B, CHMP5, CHORDC1, CHRD, CHRNA1, CHRNA3, CHRNA4, CHRNA7, CHRNE, CHRNG, CHST11, CHST14,
CHTF18, CHTOP, CHUK, CIAO3, CIAPIN1, CIC, CIMAP3, CIRSR, CISD2, CIT, CITED1, CITED2, CKAP5, CLCF1, CLCN1, CLCN3, CLCN7, CLDN1, CLDN4, CLDN5, CLDN7, CLEC16A, CLEC1B, CLEC4D, CLEC4E,
CLEC4M, CLEC6A, CLEC7A, CLIC4, CLIP3, CLN3, CLN6, CLN8, CLNS1A, CLP1, CLPP, CLPS, CMIP, CNBP, CNGA2, CNGB1, CNN1, CNOT3, CNOT9, CNP, CNPY3, CNR1, CNTFR, CNTN1, CNTNAP1,
COG2, COIL, COL10A1, COL11A1, COL12A1, COL17A1, COL19A1, COL1A1, COL1A2, COL27A1, COL2A1, COL3A1, COL4A1, COL4A2, COL4A3, COL4A4, COL4A5, COL5A1, COL5A2, COL7A1, COLQ, COMMD1, COMMD10, COMMD3-BMI1, COP1,
COPG1, COPS2, COPS3, COPS5, COPS6, COPS8, COQ4, COQ7, COQ9, COX15, COX17, COX6A1, COX7A1, CPA3, CPAP, CPB2, CPLX1, CPS1, CPSF3, CPT1A, CPT1B, CPVL, CR1L, CR2, CRADD,
CRB1, CRB2, CRB3, CREB1, CREB3L2, CREB3L3, CREB5, CREBBP, CRHR1, CRIM1, CRIPT, CRIPTO, CRK, CRKL, CRLF1, CRLF2, CRPPA, CSE1L, CSF1, CSF1R, CSF2, CSK, CSNK1A1, CSNK1D, CSNK2A1,
CSNK2B, CSRNP1, CSRP3, CST6, CTBP1, CTBP2, CTC1, CTCF, CTDNEP1, CTH, CTLA4, CTNNA1, CTNNA2, CTNNA3, CTNNB1, CTNNBIP1, CTSA, CTSD, CTSF, CTSG, CTSV, CTTN, CUBN, CUL1, CUL3,
CUL4B, CUL7, CUL9, CUX1, CUX2, CUZD1, CX3CR1, CXADR, CXCL12, CXCL14, CXCL6, CXCR2, CXCR3, CXCR4, CXXC1, CYCS, CYFIP1, CYFIP2, CYLD, CYP11A1, CYP11B1, CYP17A1, CYP1A1, CYP1A2, CYP24A1,
CYP26A1, CYP26B1, CYP2E1, CYP51A1, CYP7A1, CYS1, DAAM1, DAB1, DAB2, DACH1, DACT1, DAD1, DAG1, DAND5, DAP3, DARS2, DAXX, DAZAP1, DBH, DBI, DBNL, DBT, DBX1, DCAF1, DCC,
DCHS1, DCLRE1A, DCLRE1B, DCR, DCTN1, DCTN5, DCX, DDAH1, DDB1, DDB2, DDC, DDR2, DDX11, DDX17, DDX20, DDX21, DDX27, DDX5, DDX51, DDX55, DEAF1, DEFB1, DEGS1, DERL1, DERL2,
DES, DGAT2, DGCR8, DGKD, DHCR24, DHCR7, DHRS3, DHRS7B, DHX29, DHX36, DHX58, DHX9, DIAPH3, DICER1, DIDO1, DIO3, DIP2B, DISP1, DKK1, DLC1, DLD, DLG1, DLG3, DLG4, DLK1,
DLL1, DLL3, DLL4, DLX1, DLX2, DLX3, DLX5, DLX6, DMAP1, DMBT1, DMBX1, DMD, DMRT2, DMRT3, DMTF1, DMXL2, DNA2, DNAAF2, DNAAF4, DNAH5, DNAJA3, DNAJB6, DNAJC17, DNAJC24, DNAJC3,
DNAJC5, DNAJC6, DNASE1, DNASE2, DNM1, DNM1L, DNM2, DNM3OS, DNMT1, DNMT3A, DNMT3B, DNMT3L, DOCK1, DOCK2, DOK7, DONSON, DOT1L, DPAGT1, DPCD, DPH1, DPH2, DPH3, DPP9, DPPA4, DPY30,
DRAP1, DRD1, DRD2, DRD5, DROSHA, DSC3, DSCAM, DSCAML1, DSCC1, DSG2, DSG3, DSG4, DSP, DST, DTL, DUSP1, DUSP16, DUSP6, DUSP9, DVL2, DVL3, DYNC1H1, DYNC1I2, DYNC2H1, DYNC2LI1,
DYNLL1, DYNLRB1, DYRK1A, DZIP1, DZIP3, E2F1, E2F2, E2F3, E2F4, E2F5, E4F1, EAF2, EARS2, EBF1, EBF2, EBF3, EBP, ECD, ECE1, ECEL1, ECM1, ECSIT, ECT2, EDA, EDAR,
EDARADD, EDC4, EDN1, EDN2, EDN3, EDNRA, EDNRB, EEF1A2, EEF1E1, EEF2, EFEMP1, EFEMP2, EFNA5, EFNB1, EFNB2, EGFL7, EGFR, EGLN1, EGLN3, EGR2, EGR3, EHBP1L1, EHD1, EHMT1, EHMT2,
EI24, EIF2AK2, EIF2AK3, EIF2AK4, EIF2B2, EIF2S1, EIF2S2, EIF3C, EIF3M, EIF4E2, EIF4G2, EIF6, ELANE, ELAVL1, ELAVL3, ELF3, ELF5, ELK3, ELL, ELN, ELOA, ELOVL1, ELOVL4, ELP1, EMG1,
EMX2, EN1, ENDOG, ENG, ENO1, ENPP1, ENPP2, EOMES, EP300, EP400, EPAS1, EPB41L3, EPB41L5, EPC1, EPCAM, EPG5, EPHA3, EPHB4, EPM2A, EPO, EPOR, ERBB2, ERBB3, ERBB4, ERC1,
ERCC1, ERCC2, ERCC3, ERCC4, ERCC5, ERF, ERG, ERI1, ERN1, ERRFI1, ERVFRD-1, ESCO2, ESPL1, ESR2, ESRRB, ESRRG, ETHE1, ETS1, ETS2, ETV1, ETV2, ETV5, ETV6, EVC, EVC2,
EVX1, EWSR1, EXO1, EXOC4, EXOC6, EXT1, EXT2, EXTL3, EYA1, EYA4, EZH2, EZR, F10, F11R, F13A1, F2, F2R, F2RL1, F3, F5, F7, F8, F9, FABP3, FADD,
FADS1, FADS2, FAF1, FAH, FAIM, FAM20A, FAM20B, FAM20C, FANCA, FANCD2, FANCL, FANCM, FARSA, FAS, FASLG, FASN, FAT1, FAT4, FBL, FBLN1, FBN1, FBXL20, FBXL5, FBXO11, FBXO4,
FBXO45, FBXO5, FBXO7, FBXW7, FBXW8, FCER1G, FCGR2B, FCMR, FCN1, FDFT1, FECH, FEN1, FENDRR, FERMT1, FERMT2, FERMT3, FES, FEV, FEZF1, FEZF2, FFAR2, FGA, FGF10, FGF16, FGF18,
FGF19, FGF23, FGF3, FGF4, FGF8, FGF9, FGFR1, FGFR2, FGFR3, FGFRL1, FGG, FGL2, FH, FHIT, FHOD3, FIG4, FIGN, FKBP1A, FKBP1B, FKBP4, FKBP8, FKRP, FKTN, FLCN, FLG,
FLI1, FLII, FLNA, FLNB, FLNC, FLRT2, FLRT3, FLT1, FLT3, FLT4, FLVCR1, FMN1, FN1, FNDC3B, FNTB, FOLR1, FOS, FOSL1, FOSL2, FOXA1, FOXA2, FOXB1, FOXC1, FOXC2, FOXD1,
FOXD3, FOXE1, FOXF1, FOXF2, FOXG1, FOXH1, FOXI1, FOXI3, FOXJ1, FOXL1, FOXL2, FOXM1, FOXN1, FOXN4, FOXO1, FOXO3, FOXP1, FOXP2, FOXP3, FOXP4, FOXQ1, FPR1, FPR2, FRAS1, FREM1,
FREM2, FRRS1, FRS2, FRYL, FSHR, FST, FSTL1, FTH1, FTO, FURIN, FUS, FUT8, FUZ, FXN, FXR1, FYN, FZD2, FZD3, FZD4, FZD5, FZD9, FZR1, G2E3, G3BP1, G3BP2,
G6PC1, G6PC3, G6PD, GAB1, GABBR1, GABBR2, GABPA, GABPB1, GABRA1, GABRA2, GABRB3, GABRD, GABRG2, GAD1, GAD2, GADD45A, GADD45GIP1, GAK, GALC, GALNT1, GAMT, GAN, GAP43, GAPDH, GARS1,
GAS1, GAS6, GATA1, GATA2, GATA3, GATA4, GATA6, GATAD2A, GATC, GBA1, GBE1, GBF1, GBP2, GBP3, GBX2, GCG, GCGR, GCK, GCLC, GCLM, GCM1, GCM2, GDF1, GDF11, GDF15,
GDF3, GDF6, GDF7, GDNF, GEMIN2, GET3, GFI1, GFI1B, GFM1, GFRA1, GFUS, GGA1, GGA2, GGA3, GGCX, GGN, GGT1, GHR, GIGYF2, GIMAP1-GIMAP5, GINS1, GINS4, GIT1, GJA1, GJA5,
GJB2, GJB3, GJB5, GJC1, GLB1, GLCE, GLDC, GLE1, GLG1, GLI2, GLI3, GLIS2, GLIS3, GLMN, GLP2R, GLRA1, GLRB, GLRX3, GLS, GLUL, GMNN, GNA13, GNAI2, GNAL, GNAO1,
GNAQ, GNAS, GNAZ, GNB1, GNB1L, GNB3, GNB5, GNE, GNG3, GNL3, GNPAT, GNPNAT1, GOLM1, GPC3, GPD2, GPHN, GPI, GPR107, GPR15, GPR161, GPR4, GPRC5B, GPX3, GPX4, GPX7,
GRB10, GRB2, GREM1, GRHL2, GRHL3, GRIA2, GRID2, GRIN1, GRIN2B, GRIP1, GRK2, GRM1, GRM7, GRN, GSC, GSK3B, GSN, GSS, GSTA3, GSTK1, GSTZ1, GSX1, GSX2, GTF2A1, GTF2H5,
GTF2I, GTF2IRD1, GTF3C1, GTF3C5, GUCY1A1, GUCY1B1, GUCY2C, GUSB, GYS1, GZMB, H2AX, H2AZ1, H3-3A, HABP2, HADHA, HADHB, HAGLR, HAMP, HAND1, HAND2, HAP1, HAPLN1, HAS2, HAT1, HAUS3,
HAVCR2, HAX1, HBEGF, HBZ, HCN2, HCN4, HCST, HDAC1, HDAC2, HDAC3, HDAC4, HDAC7, HDAC8, HDHD2, HECTD1, HEG1, HELLS, HELT, HEMK2, HERC1, HERC2, HES1, HES7, HESX1, HEXB,
HEXIM1, HEY2, HGF, HGFAC, HGS, HHAT, HHEX, HHIP, HIC1, HIF1A, HIKESHI, HINFP, HIP1, HIRA, HK2, HLA-DMA, HLA-DOA, HLA-DQB1, HLTF, HLX, HMBS, HMGB1, HMGCL, HMGCR, HMGN1,
HMOX1, HMOX2, HMX1, HMX2, HMX3, HNF1A, HNF1B, HNF4A, HNRNPC, HNRNPL, HNRNPU, HOPX, HOXA1, HOXA13, HOXA2, HOXA3, HOXA5, HOXB1, HOXB2, HOXB3, HOXB4, HOXB8, HOXC13, HOXC4, HOXC8,
HOXD3, HP, HP1BP3, HPGD, HPRT1, HPS1, HR, HS2ST1, HS3ST1, HS6ST1, HSBP1, HSD11B2, HSD17B12, HSD17B2, HSD17B4, HSD17B7, HSD3B7, HSF1, HSF2, HSP90AA1, HSP90AB1, HSP90B1, HSPA1B, HSPA4L, HSPA5,
HSPB8, HSPD1, HSPG2, HTR2B, HTR2C, HTR3A, HTR4, HTR7, HTRA2, HTT, HUS1, HUWE1, HYAL2, HYDIN, HYOU1, ICA1, ICAM1, ICMT, ID2, ID4, IDS, IDUA, IFIH1, IFIT1B, IFIT2,
IFITM3, IFNAR1, IFNG, IFNGR1, IFT122, IFT140, IFT172, IFT20, IFT25, IFT27, IFT38, IFT52, IFT54, IFT57, IFT80, IFT88, IGF1, IGF1R, IGF2, IGF2BP1, IGF2R, IGHG1, IGHM, IGHMBP2, IHH,
IKBKB, IKBKG, IKZF1, IKZF2, IKZF3, IL10, IL11RA, IL12A, IL12B, IL13, IL15, IL17A, IL17RE, IL1B, IL1R1, IL1RN, IL2, IL22, IL23A, IL25, IL27, IL27RA, IL2RA, IL2RB, IL33,
IL34, IL4, IL4R, IL6, IL6R, IL6ST, ILF2, ILF3, ILK, IMPA1, IMPDH2, INCENP, ING1, ING2, ING4, INHA, INHBA, INHBB, INKA1, INPP4A, INPP5A, INPP5D, INPP5E, INPP5K, INPPL1,
INS, INSM1, INSR, INTS1, INTS12, INTS2, INTS6, INTU, INVS, IP6K2, IPMK, IPO9, IPPK, IQGAP2, IRAG1, IRAK2, IRF1, IRF2, IRF6, IRF8, IRS1, IRS2, ISL1, ISL2, ISLR2,
ITGA11, ITGA3, ITGA4, ITGA5, ITGA6, ITGA7, ITGA8, ITGA9, ITGAV, ITGB1, ITGB1BP1, ITGB1BP2, ITGB2, ITGB3, ITGB4, ITGB8, ITPA, ITPKB, ITPR1, ITSN1, IVNS1ABP, JADE1, JAG1, JAG2, JAK1,
JAK2, JAK3, JAM2, JAM3, JARID2, JCHAIN, JMJD1C, JMJD6, JPH1, JPH2, JUN, JUP, KALRN, KAT14, KAT2A, KAT5, KAT6A, KAT6B, KAT7, KAT8, KCMF1, KCNA1, KCNA2, KCNAB2, KCNH2,
KCNJ1, KCNJ10, KCNJ11, KCNJ2, KCNJ6, KCNJ8, KCNK2, KCNK5, KCNMA1, KCNN2, KCNN3, KCNQ2, KCNQ3, KCNQ5, KCP, KCTD10, KDF1, KDM1A, KDM2B, KDM4B, KDM5A, KDM6A, KDM6B, KDM7A, KDM8,
KDR, KEAP1, KHDRBS1, KHSRP, KIAA0586, KIDINS220, KIF11, KIF14, KIF16B, KIF19, KIF1A, KIF1B, KIF20B, KIF22, KIF26A, KIF26B, KIF27, KIF2A, KIF3A, KIF3B, KIF5A, KIF5B, KIF7, KIFAP3, KIFBP,
KIRREL1, KISS1R, KIT, KITLG, KL, KLF1, KLF15, KLF2, KLF3, KLF4, KLF5, KLF6, KLF7, KLF8, KLHL20, KLHL21, KLK4, KLK8, KLRK1, KMT2A, KMT2B, KMT2C, KMT2D, KMT2E, KMT5A,
KMT5B, KNL1, KPNA1, KPNB1, KRAS, KRIT1, KRT1, KRT10, KRT14, KRT16, KRT19, KRT4, KRT5, KRT6B, KRT8, L1CAM, L3MBTL2, L3MBTL3, LACTB2, LAMA1, LAMA2, LAMA3, LAMA4, LAMA5, LAMB1,
LAMB2, LAMB3, LAMC1, LAMC2, LAMP2, LAMTOR1, LAMTOR2, LARGE1, LARP7, LASP1, LAT, LAT2, LATS1, LATS2, LBR, LBX1, LCMT1, LCN2, LCP2, LDB1, LDB3, LDHA, LEF1, LEFTY1, LEFTY2,
LEMD3, LEP, LEPR, LFNG, LGALS3, LGI1, LGI4, LGR4, LGR5, LHX1, LHX2, LHX3, LHX4, LHX5, LHX6, LHX8, LIAS, LIF, LIFR, LIG1, LIG3, LIG4, LIMS1, LIN28A, LIN9,
LIPA, LIPI, LLGL1, LLGL2, LMAN1, LMF1, LMNA, LMNB1, LMNB2, LMO2, LMO4, LMO7, LMTK2, LMX1A, LMX1B, LNPK, LOX, LPAR1, LPAR4, LPCAT1, LPIN1, LPL, LPP, LRIG2, LRP1,
LRP1B, LRP2, LRP4, LRP5, LRP6, LRPAP1, LRPPRC, LRRC7, LRRK1, LRRK2, LSM10, LSM11, LSM4, LSR, LTA, LTB, LTBP1, LTBP2, LTBP4, LTN1, LUZP1, LY6E, LY75, LYN, LYZ
